# protein targeting

Organism: Mus musculus
Source: Gene Ontology annotations
Aspect: biological process
Evidence codes: IBA biological aspect of ancestor; IDA direct assay; IEA electronic annotation; IMP mutant phenotype; IPI physical interaction; ISO sequence orthology; ISS sequence or structural similarity; TAS traceable author statement

The process of targeting specific proteins to particular regions of the cell, typically membrane-bounded subcellular organelles. Usually requires an organelle specific protein sequence motif.

Genes annotated directly (43):
- Ywhae (tyrosine 3-monooxygenase/tryptophan 5-monooxygenase activation protein, epsilon polypeptide): acts upstream of or within, IDA PMID:12446771
- Syngr2 (synaptogyrin 2): acts upstream of or within, ISO PMID:12928441
- Pan3 (PAN3 poly(A) specific ribonuclease subunit): acts upstream of or within, IDA PMID:18625844
- Mlph (melanophilin): acts upstream of or within, IMP PMID:11886590; IMP PMID:11887186
- Erbin (Erbb2 interacting protein): acts upstream of or within, IDA PMID:10878805
- Vps52 (VPS52 GARP complex subunit): involved in, IMP PMID:28658628
- Ppp1r3c (protein phosphatase 1, regulatory subunit 3C): acts upstream of or within, TAS PMID:10683377
- Fbxo30 (F-box protein 30): acts upstream of or within, IDA (has input Kif11) PMID:27117404
- Nbea (neurobeachin): acts upstream of or within, ISS PMID:11102458
- Ap4b1 (adaptor-related protein complex AP-4, beta 1): involved in, IMP PMID:18341993; IEA
- Gipc1 (GIPC PDZ domain containing family, member 1): acts upstream of or within, IPI with Myo6 PMID:15975910; IMP PMID:16467373
- Trak1 (trafficking protein, kinesin binding 1): involved in, IBA
- Zdhhc3 (zinc finger, DHHC domain containing 3): acts upstream of or within, IDA PMID:12163046
- Hap1 (huntingtin-associated protein 1): involved in, IBA
- Ywhag (tyrosine 3-monooxygenase/tryptophan 5-monooxygenase activation protein, gamma polypeptide): acts upstream of or within, IDA PMID:12446771
- Kcnq3 (potassium voltage-gated channel, subfamily Q, member 3): acts upstream of or within, IMP PMID:24333508
- Hps4 (HPS4, biogenesis of lysosomal organelles complex 3 subunit 2): involved in, IBA; IEA; ISO; ISS PMID:12663659
- Rhod (ras homolog family member D): acts upstream of or within, IMP PMID:17623777
- Gbp2 (guanylate binding protein 2): involved in, IDA (has input Gm12250) PMID:27693356
- Ap4m1 (adaptor-related protein complex AP-4, mu 1): involved in, IMP PMID:18341993; IBA; IEA; ISO
- Pml (promyelocytic leukemia): involved in, ISS; ISO
- Sec61g (SEC61 translocon subunit gamma): involved in, IEA
- Ywhab (tyrosine 3-monooxygenase/tryptophan 5-monooxygenase activation protein, beta polypeptide): acts upstream of or within, IDA PMID:12446771
- Ap3d1 (adaptor-related protein complex 3, delta 1 subunit): acts upstream of or within, IMP PMID:16760431
- Pick1 (protein interacting with C kinase 1): acts upstream of or within, IDA PMID:12826667
- Cacng3 (calcium channel, voltage-dependent, gamma subunit 3): involved in, IMP PMID:18341993
- Ap3b1 (adaptor-related protein complex 3, beta 1 subunit): acts upstream of or within, IMP PMID:16760431
- Ywhaz (tyrosine 3-monooxygenase/tryptophan 5-monooxygenase activation protein, zeta polypeptide): acts upstream of or within, IDA PMID:12446771
- Myo6 (myosin VI): acts upstream of or within, IPI with Gipc1 PMID:15975910
- Rpl11 (ribosomal protein L11): involved in, IEA; ISO
- Tomm20l (translocase of outer mitochondrial membrane 20-like): involved in, IEA
- Gbp5 (guanylate binding protein 5): involved in, IDA (has input Gm12250) PMID:27693356
- Sorl1 (sortilin-related receptor, LDLR class A repeats-containing): involved in, IDA PMID:27322061; ISS; IEA; ISO
- Syngr1 (synaptogyrin 1): acts upstream of or within, ISO PMID:12928441
- Tomm20 (translocase of outer mitochondrial membrane 20): involved in, IEA
- Vps51 (VPS51 GARP complex subunit): involved in, IMP PMID:28658628
- Bloc1s6 (biogenesis of lysosomal organelles complex-1, subunit 6, pallidin): acts upstream of or within, IMP PMID:16760431
- Foxk2 (forkhead box K2): acts upstream of or within, IDA PMID:38735474
- Synj2bp (synaptojanin 2 binding protein): acts upstream of or within, IDA PMID:11882656
- Ywhaq (tyrosine 3-monooxygenase/tryptophan 5-monooxygenase activation protein theta): acts upstream of or within, IDA PMID:12446771
- Ap1s3 (adaptor-related protein complex AP-1, sigma 3): involved in, ISS; IEA; ISO
- Stxbp4 (syntaxin binding protein 4): acts upstream of or within, IDA PMID:10394363
- Lamp2 (lysosomal-associated membrane protein 2): involved in, IMP PMID:12221139; IMP PMID:27628032

Genes annotated directly: involved in, ISO (4):
Nlgn1, Nup54, Os9, Trak2

Further genes annotated to more specific terms (164):
Adora1 Ankrd13c Aqp11 Arl6 Arl6ip1 Arxes1 Arxes2 Ate1 Atg14 Bag6 Becn1 Cacnb1 Cacng2 Chm Chml Clu Cwh43 Dusp18 Dusp21 Edem1 Exoc4 Folr1 Folr2 Gcc2 Get1
Get3 Get4 Gga3 Glp1r Gm22567 Gm22649 Gm22701 Gm22876 Gm23153 Gm24105 Gm24514 Gm24576 Gm24809 Gm24812 Gm25072 Gm25574 Gm25687 Gm25735 Gm26461 Gnptab Golga7 Golga7b Golph3 Golph3l Hacl1
Hdac6 Herpud1 Hgs Hspa5 Hspa8 Igf2r Igtp Irgm1 Irgm2 Kat5 Kcmf1 Laptm5 Large1 Lhcgr Lonp2 Lypla1 Lyset M6pr Macf1 Man1a Micall1 Mon1a Mon1b Mon2 Myo1c
Naca Nacad Nbr1 Ncf1 Ncoa4 Ndp Nedd4 Oga Pard3 Pex1 Pex16 Pex19 Pex5 Pex6 Pex7 Pik3c3 Pik3r4 Pikfyve Rab3ip Rab7 Rabgef1 Rabggtb Rn7s6 Rtp1 Rtp2
Rtp3 Rtp4 Scarb2 Sec61a1 Sec61a2 Sec61b Sec62 Sec63 Sgta Sgtb Smurf1 Snx16 Sort1 Spcs1 Spcs2 Spcs3 Sqstm1 Srp14 Srp19 Srp54a Srp54c Srp68 Srp72 Srp9 Srpra
Srprb Ssr3 Stx2 Tram1 Tram1l1 Tram2 Ubl4a Ubr4 Vps37a Vps37b Vps37c Vps37d Vps41 Vps4a Vps53 Vps54 Vps8 Yif1b Zdhhc1 Zdhhc11 Zdhhc12 Zdhhc14 Zdhhc15 Zdhhc18 Zdhhc19
Zdhhc2 Zdhhc20 Zdhhc21 Zdhhc22 Zdhhc23 Zdhhc24 Zdhhc4 Zdhhc6 Zdhhc7 Zdhhc9 Zfand2a Zfand2b Zfand6 Zfyve16

Identifier: GO:0006605
Parent terms: is a establishment of protein localization
Child terms with annotated genes: protein targeting to membrane (104); protein targeting to vacuole (54); protein targeting to peroxisome (9); protein targeting to ER (58); protein targeting to Golgi apparatus (3)
